Disease: nephrotic syndrome type 6
Species: Xenopus laevis
Database: Alliance of Genome Resources disease annotations
Description: A familial nephrotic syndrome that has material basis in homozygous mutation in the PTPRO gene on chromosome 12p12.
Identifier: DOID:0080384
Synonyms: NPHS6; PTPRO-RELATED CONDITION
Parent terms: is a autosomal recessive disease; is a familial nephrotic syndrome
Evidence codes: IEA electronic annotation

Associated genes (1):
- ptpro.L (protein tyrosine phosphatase, receptor type O L homeolog): implicated via orthology, IEA based on PTPRO (Hsa)
